# PD233850

Organism: Homo sapiens
Source: Probes & Drugs

Targets (11):
- UBA2 (ubiquitin like modifier activating enzyme 2): biochemical pActivity 4.8
- RORC (RAR related orphan receptor C): biochemical pActivity 5.58
- POLB (DNA polymerase beta): biochemical pActivity 4.9
- KMT2A (lysine methyltransferase 2A): biochemical pActivity 4.75
- MEN1 (menin 1): biochemical pActivity 4.75
- FFP: biochemical pActivity 4.7
- MAPK1 (mitogen-activated protein kinase 1): biochemical pActivity 4.45
- CTDSP1 (CTD small phosphatase 1): biochemical pActivity 5.43
- RAB9A (RAB9A, member RAS oncogene family): biochemical pActivity 5.25
- SAE1 (SUMO1 activating enzyme subunit 1): biochemical pActivity 4.8
- MAPT (microtubule associated protein tau): biochemical pActivity 4.78
